Loop of Henle cells, Kidney
Homo sapiens, ScType database

Tissue: Kidney

Expressed markers (25):
- AQP1 (aquaporin 1 (Colton blood group))
- CALCRL (calcitonin receptor like receptor)
- CDKN1C (cyclin dependent kinase inhibitor 1C)
- CLCNKA (chloride voltage-gated channel Ka)
- CLDN1 (claudin 1)
- CLDN10 (claudin 10)
- CRYAB (crystallin alpha B)
- CYP4B1 (cytochrome P450 family 4 subfamily B member 1)
- DEFB1 (defensin beta 1)
- DRAM1 (DNA damage regulated autophagy modulator 1)
- GEM (GTP binding protein overexpressed in skeletal muscle)
- IGF1 (insulin like growth factor 1)
- IRX1 (iroquois homeobox 1)
- IRX2 (iroquois homeobox 2)
- IRX3 (iroquois homeobox 3)
- LRRC66 (leucine rich repeat containing 66)
- MECOM (MDS1 and EVI1 complex locus)
- NEK6 (NIMA related kinase 6)
- POU3F3 (POU class 3 homeobox 3)
- PPP1R1B (protein phosphatase 1 regulatory inhibitor subunit 1B)
- RGS5 (regulator of G protein signaling 5)
- SLC12A1 (solute carrier family 12 member 1)
- SPP1 (secreted phosphoprotein 1)
- TBC1D4 (TBC1 domain family member 4)
- UMOD (uromodulin)
